Set: Osteophyte
Species: Homo sapiens
Database: Enrichr library DisGeNET
Set type: genes associated with a disease
Resource: https://www.disgenet.org

Genes (22):
ADAM15, ASPN, CCN2, COL2A1, CPB1, CPB2, CTSB, CTSK, EGF, FGF2, GADD45B, GPR22, IGF1, IGF2, IL1B, KL, LEP, MMP13, MSC, SPP1, TGFB1, VDR
